# Zinc-binding ribosomal protein

Organism: Homo sapiens
Source: Harmonizome dataset InterPro Predicted Protein Domain Annotations
Set type: protein domain
Association: protein-protein domain associations by sequence similarity to domain signatures
Measurement: association by computational motif search

Genes (9):
- RPL36A (ribosomal protein L36a)
- RPS27A (ribosomal protein S27a)
- RPL37A (ribosomal protein L37a)
- RPL36AL (ribosomal protein L36a like)
- RPS27L (ribosomal protein S27 like)
- MRPL33 (mitochondrial ribosomal protein L33)
- RPL37 (ribosomal protein L37)
- MRPL32 (mitochondrial ribosomal protein L32)
- RPS27 (ribosomal protein S27)

Link: https://www.ebi.ac.uk/interpro/entry/IPR011332
